# B cell activation involved in immune response

Organism: Danio rerio
Source: Gene Ontology annotations
Aspect: biological process
Evidence codes: IBA biological aspect of ancestor

The change in morphology and behavior of a mature or immature B cell during an immune response, resulting from exposure to a mitogen, cytokine, chemokine, cellular ligand, or an antigen for which it is specific.

Genes annotated directly (3):
- gpr183b (G protein-coupled receptor 183b): involved in, IBA
- gpr183a (G protein-coupled receptor 183a): involved in, IBA
- ifnphi3 (interferon phi 3): involved in, IBA

Further genes annotated to more specific terms (4):
- rnf8 (ring finger protein 8, E3 ubiquitin protein ligase)
- rnf168 (ring finger protein 168)
- sanbr (SANT and BTB domain regulator of CSR)
- batf (basic leucine zipper ATF-like transcription factor)

Identifier: GO:0002312
Parent terms: is a lymphocyte activation involved in immune response; is a B cell activation
Child terms with annotated genes: isotype switching (4)
